Organism: Danio rerio
Source: FishEnrichr library Phenotype GeneRIF Predicted zscore
Set type: genes predicted for the term from their co-expression with genes already linked to it

Genes (80):
- adgrg1 (adhesion G protein-coupled receptor G1)
- ak2 (adenylate kinase 2)
- aqp1a.1 (aquaporin 1 (Colton blood group) a, tandem duplicate 1)
- atoh8 (atonal bHLH transcription factor 8)
- blvra (biliverdin reductase A)
- blvrb (biliverdin reductase B)
- cbfb (core-binding factor subunit beta)
- cd164 (CD164 molecule, sialomucin)
- cdh5 (cadherin 5)
- cdk10 (cyclin dependent kinase 10)
- cdkn1ca (cyclin dependent kinase inhibitor 1Ca)
- cldn5a (claudin 5a)
- cnn2 (calponin 2)
- crip2 (cysteine rich protein 2)
- csnk1da (casein kinase 1, delta a)
- dll4 (delta like canonical Notch ligand 4)
- ednraa (endothelin receptor type Aa)
- egfl7 (EGF like domain multiple 7)
- en1a (engrailed homeobox 1a)
- erg (ETS transcription factor ERG)
- esama (endothelial cell adhesion molecule a)
- fam53b (family with sequence similarity 53 member B)
- flt1 (fms related receptor tyrosine kinase 1)
- flt4 (fms related receptor tyrosine kinase 4)
- frem1b (Fras1 related extracellular matrix 1b)
- gata1a (GATA binding protein 1a)
- gfi1b (growth factor independent 1B transcriptional repressor)
- hey2 (hes related family bHLH transcription factor with YRPW motif 2)
- hmox1a (heme oxygenase 1a)
- hoxc9a (homeobox C9a)
- hoxd4a (homeobox D4a)
- il7r (interleukin 7 receptor)
- ilk (integrin linked kinase)
- jak2a (Janus kinase 2a)
- kdrl (kinase insert domain receptor like)
- lmo2 (LIM domain only 2 (rhombotin-like 1))
- lpp (LIM domain containing preferred translocation partner in lipoma)
- lyve1b (lymphatic vessel endothelial hyaluronic receptor 1b)
- mef2aa (myocyte enhancer factor 2aa)
- meox1 (mesenchyme homeobox 1)
- mfng (MFNG O-fucosylpeptide 3-beta-N-acetylglucosaminyltransferase)
- msna (moesin a)
- mstna (myostatin a)
- mtmr8 (myotubularin related protein 8)
- naca (nascent polypeptide associated complex subunit alpha)
- nod2 (nucleotide-binding oligomerization domain containing 2)
- npc1 (Niemann-Pick disease, type C1)
- nrarpa (NOTCH regulated ankyrin repeat protein a)
- pik3cd (phosphatidylinositol-4,5-bisphosphate 3-kinase, catalytic subunit delta)
- pmm2 (phosphomannomutase 2)
- psmd10 (proteasome 26S subunit, non-ATPase 10)
- rap1b (RAP1B, member of RAS oncogene family)
- ripply1 (ripply transcriptional repressor 1)
- rpl22 (ribosomal protein L22)
- rpl22l1 (ribosomal protein L22-like 1)
- rpl3 (ribosomal protein L3)
- rpl36 (ribosomal protein L36)
- rpl5a (ribosomal protein L5a)
- rps19 (ribosomal protein S19)
- selenoh (selenoprotein H)
- smad1 (SMAD family member 1)
- smad3b (SMAD family member 3b)
- snx5 (sorting nexin 5)
- sox18 (SRY-box transcription factor 18)
- sox7 (SRY-box transcription factor 7)
- stab2 (stabilin 2)
- stat6 (signal transducer and activator of transcription 6, interleukin-4 induced)
- tcf7 (transcription factor 7)
- tcf7l1b (transcription factor 7 like 1b)
- tert (telomerase reverse transcriptase)
- tgfb1b (transforming growth factor, beta 1b)
- tie1 (tyrosine kinase with immunoglobulin-like and EGF-like domains 1)
- tlr3 (toll-like receptor 3)
- tmem88a (transmembrane protein 88 a)
- tmsb4x (thymosin beta 4 X-linked)
- urp1 (urotensin-related peptide 1)
- usb1 (U6 snRNA biogenesis 1)
- vegfc (vascular endothelial growth factor c)
- zeb2a (zinc finger E-box binding homeobox 2a)
- zfpm1 (zinc finger protein, FOG family member 1)

Gene set: T cell migration
